# T13 vertebral cartilage condensation

Organism: Mus musculus
Source: Alliance of Genome Resources curated wild-type expression
Aspect: anatomical structure

Genes expressed here (7):
- Hoxa10 (homeobox A10): (TS20, RNA in situ) PMID:1358593
- Hoxc5 (homeobox C5): (TS20, RNA in situ) PMID:1976088
- Hoxb6 (homeobox B6): (TS19, RNA in situ) PMID:8104549
- Hoxa5 (homeobox A5): (TS20, RNA in situ) PMID:9603431; (TS20, RNA in situ) PMID:1976088
- Pax1 (paired box 1): (TS20, RNA in situ) PMID:8625838
- Hoxc9 (homeobox C9): (TS20, RNA in situ) PMID:9242489
- Hoxd8 (homeobox D8): (TS20, RNA in situ) PMID:1982431

Identifier: EMAPA:19381
Parent terms: is a thoracic vertebral cartilage condensation
